Organism: Canis lupus familiaris
Source: Gene Ontology annotations
Aspect: biological process
Evidence codes: IEA electronic annotation

Genes annotated directly (3):
- ZPR1 (ZPR1 zinc finger): involved in, IEA
- VPS54 (VPS54 subunit of GARP complex): involved in, IEA
- CRLF1 (cytokine receptor like factor 1): involved in, IEA

GO term: negative regulation of motor neuron apoptotic process
Any process that stops, prevents or reduces the frequency, rate or extent of motor neuron apoptotic process.
Identifier: GO:2000672
Synonyms: negative regulation of motoneuron apoptosis
Parent terms: is a negative regulation of neuron apoptotic process; is a regulation of motor neuron apoptotic process
Regulates: negatively regulates motor neuron apoptotic process
